Organism: Homo sapiens
Source: miEAA, miRPathDB GO Cellular component mature

microRNAs (3):
hsa-miR-1-3p, hsa-miR-1295a, hsa-miR-221-3p

microRNA set: lateral plasma membrane
